# a-AKT (BS) (AKT1)

Organism: Homo sapiens
Source: Harmonizome dataset NURSA Protein Complexes
Set type: protein complex
Association: protein-protein complex associations by identification of protein in complex recovered using IP-MS
Measurement: protein complex by immuno-precipitation followed by mass spectrometry

Genes (150):
- TUBB4B (tubulin beta 4B class IVb)
- USP5 (ubiquitin specific peptidase 5)
- CBR1 (carbonyl reductase 1)
- SUB1 (SUB1 regulator of transcription)
- RPLP2 (ribosomal protein lateral stalk subunit P2)
- HSP90B1 (heat shock protein 90 beta family member 1)
- GANAB (glucosidase II alpha subunit)
- DPYSL2 (dihydropyrimidinase like 2)
- PPM1G (protein phosphatase, Mg2+/Mn2+ dependent 1G)
- HNRNPA1 (heterogeneous nuclear ribonucleoprotein A1)
- RARS1 (arginyl-tRNA synthetase 1)
- TUBB (tubulin beta class I)
- EIF4G1 (eukaryotic translation initiation factor 4 gamma 1)
- KDM1A (lysine demethylase 1A)
- YWHAG (tyrosine 3-monooxygenase/tryptophan 5-monooxygenase activation protein gamma)
- PSMC1 (proteasome 26S subunit, ATPase 1)
- NASP (nuclear autoantigenic sperm protein)
- SART3 (spliceosome associated factor 3, U4/U6 recycling protein)
- TUBB2B (tubulin beta 2B class IIb)
- TAGLN2 (transgelin 2)
- STMN2 (stathmin 2)
- PSMA1 (proteasome 20S subunit alpha 1)
- UBQLN2 (ubiquilin 2)
- TUBA1C (tubulin alpha 1c)
- CHMP5 (charged multivesicular body protein 5)
- YWHAE (tyrosine 3-monooxygenase/tryptophan 5-monooxygenase activation protein epsilon)
- PFN1 (profilin 1)
- DCTPP1 (dCTP pyrophosphatase 1)
- JPT2 (Jupiter microtubule associated homolog 2)
- NPM1 (nucleophosmin 1)
- ACTG1 (actin gamma 1)
- HSP90AA1 (heat shock protein 90 alpha family class A member 1)
- ACLY (ATP citrate lyase)
- PKM (pyruvate kinase M1/2)
- TPM3 (tropomyosin 3)
- ENO2 (enolase 2)
- IQGAP1 (IQ motif containing GTPase activating protein 1)
- XRCC6 (X-ray repair cross complementing 6)
- CNPY2 (canopy FGF signaling regulator 2)
- YWHAB (tyrosine 3-monooxygenase/tryptophan 5-monooxygenase activation protein beta)
- B3GLCT (beta 3-glucosyltransferase)
- ATE1 (arginyltransferase 1)
- ENSA (endosulfine alpha)
- VCL (vinculin)
- HNRNPR (heterogeneous nuclear ribonucleoprotein R)
- LDHB (lactate dehydrogenase B)
- TKT (transketolase)
- PLIN3 (perilipin 3)
- NAP1L1 (nucleosome assembly protein 1 like 1)
- ALDOA (aldolase, fructose-bisphosphate A)
- GSN (gelsolin)
- HSP90AB1 (heat shock protein 90 alpha family class B member 1)
- HSPA4 (heat shock protein family A (Hsp70) member 4)
- ATIC (5-aminoimidazole-4-carboxamide ribonucleotide formyltransferase/IMP cyclohydrolase)
- AARS1 (alanyl-tRNA synthetase 1)
- PRDX5 (peroxiredoxin 5)
- PARK7 (Parkinsonism associated deglycase)
- ANXA4 (annexin A4)
- HNRNPK (heterogeneous nuclear ribonucleoprotein K)
- TUBA4A (tubulin alpha 4a)
- FCHSD1 (FCH and double SH3 domains 1)
- ENO1 (enolase 1)
- MYH9 (myosin heavy chain 9)
- H2BC21 (H2B clustered histone 21)
- HINT1 (histidine triad nucleotide binding protein 1)
- PSMC2 (proteasome 26S subunit, ATPase 2)
- YWHAZ (tyrosine 3-monooxygenase/tryptophan 5-monooxygenase activation protein zeta)
- CCT4 (chaperonin containing TCP1 subunit 4)
- STIP1 (stress induced phosphoprotein 1)
- CCAR2 (cell cycle and apoptosis regulator 2)
- KIF5B (kinesin family member 5B)
- TUBB3 (tubulin beta 3 class III)
- MCM4 (minichromosome maintenance complex component 4)
- LDHA (lactate dehydrogenase A)
- CFL1 (cofilin 1)
- P4HB (prolyl 4-hydroxylase subunit beta)
- ACTN4 (actinin alpha 4)
- MCM7 (minichromosome maintenance complex component 7)
- PSMC6 (proteasome 26S subunit, ATPase 6)
- PFDN2 (prefoldin subunit 2)
- CALM2 (calmodulin 2)
- IPO5 (importin 5)
- EIF3B (eukaryotic translation initiation factor 3 subunit B)
- FLNC (filamin C)
- PFKP (phosphofructokinase, platelet)
- S100P (S100 calcium binding protein P)
- CKB (creatine kinase B)
- GBE1 (1,4-alpha-glucan branching enzyme 1)
- ANXA5 (annexin A5)
- MTPN (myotrophin)
- SKP1 (S-phase kinase associated protein 1)
- TPM1 (tropomyosin 1)
- NRDC (nardilysin convertase)
- EIF4B (eukaryotic translation initiation factor 4B)
- TPM4 (tropomyosin 4)
- HSPB1 (heat shock protein family B (small) member 1)
- IPO7 (importin 7)
- PPP2R1A (protein phosphatase 2 scaffold subunit Aalpha)
- ELOC (elongin C)
- PPIA (peptidylprolyl isomerase A)
- MYL1 (myosin light chain 1)
- HSPA8 (heat shock protein family A (Hsp70) member 8)
- HNRNPU (heterogeneous nuclear ribonucleoprotein U)
- FASN (fatty acid synthase)
- PDCD5 (programmed cell death 5)
- MYL6 (myosin light chain 6)
- EPRS1 (glutamyl-prolyl-tRNA synthetase 1)
- RPS28 (ribosomal protein S28)
- CCT8 (chaperonin containing TCP1 subunit 8)
- CCT6A (chaperonin containing TCP1 subunit 6A)
- GAPDH (glyceraldehyde-3-phosphate dehydrogenase)
- CSTB (cystatin B)
- PGK1 (phosphoglycerate kinase 1)
- S100A6 (S100 calcium binding protein A6)
- LARS1 (leucyl-tRNA synthetase 1)
- MDH1 (malate dehydrogenase 1)
- MYH10 (myosin heavy chain 10)
- H2AC25 (H2A clustered histone 25)
- XRCC5 (X-ray repair cross complementing 5)
- USP14 (ubiquitin specific peptidase 14)
- CCT5 (chaperonin containing TCP1 subunit 5)
- TAGLN3 (transgelin 3)
- PRMT5 (protein arginine methyltransferase 5)
- EEF1A1 (eukaryotic translation elongation factor 1 alpha 1)
- TCP1 (t-complex 1)
- FEM1B (fem-1 homolog B)
- AKT1 (AKT serine/threonine kinase 1)
- MAGED2 (MAGE family member D2)
- PRDX1 (peroxiredoxin 1)
- VCP (valosin containing protein)
- RPS27A (ribosomal protein S27a)
- MSN (moesin)
- CCT3 (chaperonin containing TCP1 subunit 3)
- EEF1D (eukaryotic translation elongation factor 1 delta)
- SOD1 (superoxide dismutase 1)
- CTC1 (CST telomere replication complex component 1)
- DUT (deoxyuridine triphosphatase)
- TPM2 (tropomyosin 2)
- ATP6V1A (ATPase H+ transporting V1 subunit A)
- YWHAQ (tyrosine 3-monooxygenase/tryptophan 5-monooxygenase activation protein theta)
- PSMD3 (proteasome 26S subunit, non-ATPase 3)
- KPNB1 (karyopherin subunit beta 1)
- UBA52 (ubiquitin A-52 residue ribosomal protein fusion product 1)
- UBA1 (ubiquitin like modifier activating enzyme 1)
- PCMT1 (protein-L-isoaspartate (D-aspartate) O-methyltransferase)
- MYL12A (myosin light chain 12A)
- USO1 (USO1 vesicle transport factor)
- PGM1 (phosphoglucomutase 1)
- SQSTM1 (sequestosome 1)
- PSMD2 (proteasome 26S subunit ubiquitin receptor, non-ATPase 2)
